Gene list: Permanent neonatal diabetes mellitus
Species: Homo sapiens
Database: Enrichr library Rare Diseases GeneRIF ARCHS4 Predictions
Set type: genes associated with a disease
Resource: https://www.ncbi.nlm.nih.gov/gene/about-generif

Genes (200):
GLP1R, CHST9, GCNT4, SLC25A34, INS-IGF2, CHP1, TMEM33, FAM222A, KCNMB2, A1CF, SYT7, MRLN, SLC7A8, GOLT1A, PON3, GLRA1, CYSTM1, PDX1, STRN3, ZNF252P, PGRMC2, TTC39A, PPP1CB, SCGB2A1, SYT13,
HNF4A, TMED4, EDN3, HABP2, THAP5, FNDC3A, QPCT, TMEM59, RAB3B, RCAN3, LIN7C, FNIP1, PAPSS2, PTEN, NEUROD1, PARVB, ALPK3, ABCA5, ADCYAP1, RP11-385J1.3, CPE, MTUS2, GCH1, RFX6, HMGCLL1,
SGMS2, RNF128, G6PC2, TPD52, RGN, HSD17B14, FAM76A, LIMCH1, SMPDL3A, SSR1, SCGN, DNAJC3, CDC42BPA, RIMBP2, ARL1, PALS2, PHKG1, PAM, PTPN3, SAMD12, PCMTD1, DNAJC12, PCSK2, DYNLT3, SCG5,
NKX2-2, CADPS, ELL2, ACAT1, TVP23B, SCG3, FXYD2, MRAP2, UCN3, WFS1, LMBRD1, ENPP5, WNT4, PHYH, GCK, NAA20, PEMT, MLXIPL, RGPD6, MNX1, ANKRD40, ABCC8, TSPYL1, ACVR1C, CFC1B,
MYO3A, TMOD1, MIER1, RIN2, ASF1B, SYNGR4, RP11-407N17.3, CYP4V2, GCGR, ELAPOR1, DEUP1, SEC22B, SCP2, TOM1L1, SRPRB, TTC22, CASR, NPTX2, SLC2A13, SSTR3, ANO5, NR0B1, EDARADD, BMP5, RBP4,
CPEB4, ARFGEF3, GNAS, USP2, DEPP1, ANXA7, TMEM37, GPX3, MOB1B, PTPRN, TOR1AIP2, TXLNA, PPM1H, IAPP, MAN1A1, TBC1D24, CFC1, SLC7A2, SSR4, PNPO, PIPOX, CRYZ, SHISAL2B, WSB2, ENTPD3,
CNTN4, CHGB, CSNK1A1, GAD2, MXRA7, RGPD5, PFKFB2, SLC16A12, INS, GC, KCNK16, HEPACAM2, RRAGD, SEC11C, MAFA, PATJ, WSCD2, REEP3, TTR, SYT14, HADH, ERO1B, KCNK3, ERICH5, PCSK1,
FAM174B, RAPH1, VWA5B2, TMEM263, F11, SLC38A4, PARM1, SAR1B, RAB33B, PLCXD3, FAM47E-STBD1, CAPN13, PRELID3B, ZNF483, ZDHHC2, ENPP2, CIROZ, PCBD1, SLC30A8, RAB21, FXYD6-FXYD2, TMED6, STBD1, SUSD4, PTPRN2
